Organism: Homo sapiens
Source: ChEA3 tissue library, muscle
Content: genes co-expressed with the factor in samples of this tissue

Co-expressed genes (300):
THTPA, TTC36, MBLAC1, CENPBD1P, RP11-108M9.5, AP003419.11, GFER, SYNJ2BP-COX16, TSSK1A, MRPS2, RP11-104G3.2, MRPL36, KDM8, POLDIP2, INTS12, IK, PAIP2, SERGEF, RP11-27I1.4, NUPR2, GPS2, UCHL3, C16orf46, ZDHHC4, MISFA,
OR8T1P, RP11-702H23.2, CWC15, MANEAL, TMEM265, INCA1, C14orf93, ABHD16A, RP11-505K9.4, KCNE2, GPR146, ACOT6, RAB28P5, GABARAP, RP11-96L14.7, E2F4, PTCHD3P1, RP11-50E11.2, RP11-204M4.2, NUDT7, OVCA2, EEF2KMT, C6orf47, MYG1, MRPL46,
GPN1, GCSHP3, NCBP2L, SMIM2, NINJ2, RP11-746M1.8, TEX12, TMEM61, RP13-512J5.1, RP11-81A22.5, AGAP10P, ACR, LMO7DN, AC010547.9, GLUD1P2, RP11-756A22.7, UBE2L3, NRN1L, SFTA2, CCNQ, GLUD1P3, PPP1R2, AC131097.4, RP11-464D20.2, SRP54-AS1,
CALHM6, EEF1DP2, RP11-795F19.5, RP11-322E11.6, GOLGA8M, RPSAP41, TIRAP, NOL12, TDH, VPS11, MIPEPP3, FAM187B2P, RP11-73B2.6, PGBD4P3, MT1X, AC144568.4, MUC22, RP4-614O4.11, C1QTNF9B, SULT1A3, RP11-262H14.11, DEFB131A, HSFY2, GLUD1P6, INHCAP,
RP11-369J21.13, AP002884.2, AC005255.5, OGFOD2, NME2P1, CHMP4A, TRDC, RP3-465N24.5, RP11-1221G12.2, RP11-213G2.1, AC090958.5, POLR1H, RP11-475I24.9, PPP1R2P1, RP11-382B18.5, UOX, THAP3, RP11-43F13.1, ULK4P2, HLA-DRB6, CTC-459F4.6, RP5-937E21.8, RNASE7, REG3A, RP11-343C2.7,
AC025263.3, RP11-1223D19.2, CEACAM20, PFN1P4, KRT18P34, CPLX3, RP11-553K23.2, RPS21P4, SIGLEC22P, GS1-600G8.4, RP11-131M6.1, LMAN1L, RP11-15B24.3, TMEM247, PSPC1P1, C11orf97, GCSHP5, RNASE2, RP11-343C2.9, OOSP1, PINK1, SNAPC5, PSMD7, GIMD1, FAM25A,
IGHE, WHR1B, CTD-2285G11.1, KRTAP5-2, FAM25BP, TRIM26BP, TSTD3P, RP11-586K12.13, SAA2-SAA4, XXBAC-BPG181B23.6, RP11-322N21.2, SPDYE18, CELF6, GS1-259H13.13, ENPP7P3, ALX3, CLEC20A, SMIM26, CYP4F2, CTD-2313N18.7, NKX6-2, OR6E1P, OR7E101P, TCP10L, C3orf85,
ANTXRL, DEFB109D, ESRRAP2, IFITM4P, OR5H5P, MS4A15, AC004381.8, MRPL35P3, HSD3B1, SRD5A2, RNF2P1, RP11-433C9.3, HCG22, RP11-77K12.5, PFN1P3, RP11-403P17.5, MDP1, PDZK1P1, ANTXRLP1, CYP4F25P, XX-FW81066F1.2, DEFB109B, CYP4A26P, TEN1, ATE1OSP,
RP5-1061H20.3, SULT1A4, SNX18P26, RP11-402G3.5, SMURF2P1, XXBAC-BPG32J3.20, ANKRD62P1, RP11-141C7.5, YTHDF3, BP-2171C21.2, RP11-346J10.2, AC005779.2, LINC00674, LIAT1, RNF186, RAB1B, RP11-763B22.3, RP11-335G20.7, SNUPN, ATG101, TPTE2P3, AC018804.6, RP11-403I13.4, AC009120.3, PARP4P3,
RIOX1, TCL1B, RP11-1223D19.1, RP11-195F19.5, SPDYE12, RPL23AP65, CSPG4P5, LA16C-306E5.2, SRA1, ASCL5, RP11-486O13.5, RP11-508N22.9, FKBP4, SPTLC1P1, RNY4P13, SIGLEC6, IMPA1P1, RP11-613H2.1, PPP1R2P2, AC003958.1, KRT41P, ATXN3L, CTC-479C5.6, TMEM139, ACMSD,
PRSS2, AL365273.1, AP000347.4, PPP1R2P6, RP11-106M3.2, RP11-848G14.2, RP11-844P9.2, RP11-496H1.1, PLA2G15, RP11-113K21.3, RAB40AL, PIK3R6, IMP3, WFIKKN2, CSPG4P3Y, CSPG4P4Y, PTMAP4, GJB4, GJA9, PSMA2P3, CTD-2547E10.6, AC007389.1, LILRA3, ZFP92, RP11-697N18.3,
RP11-248C1.3, AC243587.1, HMGN2P5, NUP210P3, CAPN3, OR4A40P, SULT1A2, CHST4, CCL27, RP11-119F19.4, CFAP99, ZNF593, CTD-2666L21.1, AC090774.2, RP11-69H7.2, NSFL1C, RP11-727A23.1, TEX21P, RP11-55J15.2, ZBTB45P1, GRAMD4P2, TP53TG3D, RP11-440I14.4, OR4N2, RP11-529I21.2

Transcription factor: ZNF174 (zinc finger protein 174)
